microRNA set: CD99
Species: Homo sapiens
Database: miEAA, miRTarBase mature

microRNAs (31):
- hsa-let-7a-3p
- hsa-let-7b-3p
- hsa-let-7b-5p
- hsa-let-7f-1-3p
- hsa-let-7f-2-3p
- hsa-miR-1185-1-3p
- hsa-miR-1185-2-3p
- hsa-miR-218-5p
- hsa-miR-30a-5p
- hsa-miR-3199
- hsa-miR-329-3p
- hsa-miR-362-3p
- hsa-miR-365a-5p
- hsa-miR-365b-5p
- hsa-miR-3941
- hsa-miR-4258
- hsa-miR-4438
- hsa-miR-4707-3p
- hsa-miR-4740-3p
- hsa-miR-4789-5p
- hsa-miR-603
- hsa-miR-615-3p
- hsa-miR-636
- hsa-miR-6778-3p
- hsa-miR-6789-3p
- hsa-miR-6872-3p
- hsa-miR-7151-3p
- hsa-miR-8052
- hsa-miR-8485
- hsa-miR-877-3p
- hsa-miR-98-3p
